GO term: plasma membrane tubulation
Species: Saccharomyces cerevisiae S288C
Database: Gene Ontology annotations
Description: A membrane tubulation process occurring in a plasma membrane.
Identifier: GO:0097320
Parent terms: is a plasma membrane organization
Aspect: biological process
Evidence codes: IBA biological aspect of ancestor; IDA direct assay; IMP mutant phenotype

Genes annotated directly (3):
- MVP1 (Mvp1p): involved in, IDA PMID:24567361
- RVS161 (amphiphysin-like protein RVS161): involved in, IDA PMID:20610658; IDA PMID:27093085; IBA
- RVS167 (amphiphysin): involved in, IDA PMID:20610658; IDA PMID:27093085; IMP PMID:27093085; IBA

Complexes and other annotated entities (1):
- RVS161 (amphiphysin-like protein RVS161): involved in, IDA PMID:20610658; IDA PMID:27093085; IBA
